Transcription factor: LHX8 (LIM homeobox 8)
Species: Homo sapiens
Database: ChEA3, Enrichr query co-occurrence library
Content: the 300 genes that most often appear with the factor in gene lists submitted for enrichment analysis

Co-occurring genes (297):
PITX2, DLEC1, ZIC1, PENK, NR4A2, DLX2, DLX1, NR2F2, ISL1, TAC1, EBF2, BHLHE40, SFRP2, LPAR1, EBF1, DLX5, OSER1, BDNF, ESRRG, SOX11, SIX1, GBX2, PRRX1, CACNA1A, EBF3,
SLC6A2, TBX15, TINAGL1, LHX6, EGR2, CDH19, LHX9, MRTFA, FOS, MEIS2, PDGFRA, PTGS2, PXDN, DKK2, EDNRB, FOXA1, DDR2, NPTX2, PAX6, VSIG2, PCDHB16, EOMES, CYP26B1, PLPPR3, KCNK2,
DMRTA2, NR2E1, MEIS1, NR2F1, CXCL12, RXRG, ALX4, NRN1, GFRA1, EN1, LMX1A, NCOA3, TBX3, EMX2, EGR1, PTP4A3, CCN2, SFRP1, MN1, TWIST1, CYP1B1, MSX1, CXCL10, AURKB, SATB2,
SIX3, GDNF, CPA4, PAX3, LHX2, CCN1, DUSP6, NPRL3, ONECUT2, MAFB, BARHL2, HOOK2, KLF4, CCND2, IGFBP5, WNT5A, FST, FEZF2, RGS18, SLIT2, SHOX2, PAX9, CXCL14, SULF1, MME,
EYA4, SOX9, FOXF2, HHAT, RGS2, GATA3, ROBO1, FOXG1, COL12A1, WT1, GAD1, NEGR1, DAB1, LHFPL3, LRIG1, RGS4, DACH1, BMP2, EYA1, ZFHX4, DLK1, CDH6, TFAP2B, NR5A2, GAD2,
SIX2, MKX, CADPS2, IGFBP3, LMX1B, PDE10A, KIF26B, RARB, GATA6, GFI1, NFIA, PCDH8, BCL11B, OSR2, DLX6, CDH11, NTRK2, NPPC, MMP9, PAX7, IRX1, LGALSL, HAS2, FLRT2, GREM2,
ELAVL2, ADAM12, FOXD1, CLDN11, PRDM1, EGR3, IGF2, LEF1, SOX17, EN2, EPHA7, LOX, SORCS2, SOX2, ID3, CXXC1, ALDH1A2, SIM1, ECEL1, ATF3, ADRA2A, CHD6, RSPO1, OTX2, FBN2,
CACNA1E, RELN, NXPH1, SIM2, DKK1, SMOC2, PLPP3, ZBTB16, SHISA2, ADAMTS1, MSC, ZFHX3, MEOX2, ENPP2, NCKAP5, VCAM1, POU4F1, TFAP2C, PROX1, GREM1, ZIC4, CACNA2D3, ZIC2, PTGER3, TBX2,
RSPO2, GPR88, TNC, LYPD1, ONECUT1, GRIK5, BMP4, BHLHE22, DDIT4L, ANK1, FOXC1, IGFBP2, TGFB2, SLC7A11, ALDH1A3, CDH4, LOXL2, ADCYAP1, POLR2D, INSM1, POU3F2, NPTX1, ID4, ALCAM, COL5A1,
TBR1, SOX6, NR4A3, CNTN4, FGFR1, CBLN1, IRX3, ZFPM2, PAPPA, NFIB, TENM4, DUSP12, FOSB, CRYM, INHBA, COL3A1, PCDH10, ACTA1, NEFM, POU3F3, KCNMA1, DCC, RORB, CACNA1C, FLI1,
VCAN, NEFL, COL11A1, S1PR1, HOOK1, PRDM16, DUSP4, MAF, CCL2, LHX1, ADCY8, MECOM, PITX1, CYP26A1, PLXNA2, BMPER, CRABP1, BARX1, FAT4, FZD9, CDH13, COCH, ST8SIA4, NR5A1, TRPM2,
EPAS1, COL1A1, PDPK1, NTNG2, PTX3, JUN, CADM1, CDH2, NPY, LHX5, HLX, HOXD10, FRZB, DLGAP2, OPCML, GJA1, BRINP3, FHL2, CELSR1, PRKG1, SERPINB8, LRP1B
